GO term: endopeptidase complex
Species: Macaca mulatta
Database: Gene Ontology annotations
Description: A protein complex which is capable of endopeptidase activity.
Identifier: GO:1905369
Parent terms: is a peptidase complex
Child terms with annotated genes: proteasome complex (55); caspase complex (12); mitochondrial processing peptidase complex (3); serine-type endopeptidase complex (17); separase-securin complex (2)
Aspect: cellular component
Evidence codes: IEA electronic annotation

Genes annotated directly (3):
- PIDD1 (p53-induced death domain protein 1): part of, IEA
- CRADD (CASP2 and RIPK1 domain containing adaptor with death domain): part of, IEA
- CASP2 (caspase 2): part of, IEA

Further genes annotated to more specific terms (89):
A0A1D5R5G3 CAPN2 CAPNS1 CASP8 CASP9 CFH CFLAR ESPL1 F7ALC4 F7HHF9 FADD FCN3 GPAA1 HTRA2 IMMP1L IMMP2L LOC100427418 LOC693577 LOC696079 LOC699631 LOC707684 LOC712405 MBL2 PAAF1 PIGK
PIGS PIGT PIGU PLAU PLAUR PMPCA PMPCB PRICKLE1 PSMA1 PSMA2 PSMA3 PSMA4 PSMA5 PSMA6 PSMA7 PSMA8 PSMB1 PSMB10 PSMB11 PSMB2 PSMB3 PSMB4 PSMB5 PSMB6 PSMB7
PSMB8 PSMB9 PSMC1 PSMC2 PSMC3 PSMC4 PSMC5 PSMC6 PSMD1 PSMD10 PSMD11 PSMD12 PSMD13 PSMD14 PSMD2 PSMD3 PSMD4 PSMD5 PSMD6 PSMD7 PSMD8 PSMD9 PSME1 PSME2 PSME3
PSME4 PTTG1 SEC11A SEC11C SEM1 SPCS1 SPCS2 SPCS3 THBD UBQLN4 UBR1 UQCRC1 VCP ZFAND2B
